Organism: Homo sapiens
Source: miEAA, GO Annotations indirect mature

microRNAs (427):
hsa-let-7a-5p, hsa-let-7b-5p, hsa-let-7c-5p, hsa-let-7d-5p, hsa-let-7e-5p, hsa-let-7f-5p, hsa-let-7g-5p, hsa-let-7i-5p, hsa-miR-1-3p, hsa-miR-100-3p, hsa-miR-100-5p, hsa-miR-101-5p, hsa-miR-106a-5p, hsa-miR-106b-5p, hsa-miR-10a-3p, hsa-miR-10b-3p, hsa-miR-1197, hsa-miR-1227-3p, hsa-miR-1233-5p, hsa-miR-1238-5p, hsa-miR-124-5p, hsa-miR-1247-3p, hsa-miR-1252-3p, hsa-miR-1255a, hsa-miR-1255b-5p,
hsa-miR-125b-5p, hsa-miR-1273h-5p, hsa-miR-1277-5p, hsa-miR-1285-3p, hsa-miR-129-5p, hsa-miR-1292-5p, hsa-miR-1297, hsa-miR-1301-3p, hsa-miR-1301-5p, hsa-miR-1304-3p, hsa-miR-1306-5p, hsa-miR-1307-3p, hsa-miR-1307-5p, hsa-miR-130b-5p, hsa-miR-1343-3p, hsa-miR-137-3p, hsa-miR-140-3p, hsa-miR-141-3p, hsa-miR-142-3p, hsa-miR-143-5p, hsa-miR-1468-3p, hsa-miR-146a-5p, hsa-miR-146b-5p, hsa-miR-149-3p, hsa-miR-155-5p,
hsa-miR-16-5p, hsa-miR-17-5p, hsa-miR-181b-2-3p, hsa-miR-181b-3p, hsa-miR-1827, hsa-miR-186-3p, hsa-miR-190a-3p, hsa-miR-1910-3p, hsa-miR-196a-3p, hsa-miR-196a-5p, hsa-miR-1976, hsa-miR-19a-5p, hsa-miR-19b-1-5p, hsa-miR-19b-2-5p, hsa-miR-200a-3p, hsa-miR-202-3p, hsa-miR-202-5p, hsa-miR-203b-3p, hsa-miR-204-5p, hsa-miR-2052, hsa-miR-2054, hsa-miR-20a-3p, hsa-miR-20a-5p, hsa-miR-20b-5p, hsa-miR-21-5p,
hsa-miR-212-5p, hsa-miR-218-5p, hsa-miR-219a-2-3p, hsa-miR-223-5p, hsa-miR-23a-5p, hsa-miR-23b-5p, hsa-miR-2467-3p, hsa-miR-25-3p, hsa-miR-2682-3p, hsa-miR-26a-5p, hsa-miR-26b-5p, hsa-miR-27a-3p, hsa-miR-27b-3p, hsa-miR-27b-5p, hsa-miR-28-3p, hsa-miR-297, hsa-miR-298, hsa-miR-299-5p, hsa-miR-29a-3p, hsa-miR-29a-5p, hsa-miR-29b-3p, hsa-miR-29c-3p, hsa-miR-30a-5p, hsa-miR-30b-3p, hsa-miR-30b-5p,
hsa-miR-30c-1-3p, hsa-miR-30c-2-3p, hsa-miR-30c-5p, hsa-miR-30d-5p, hsa-miR-30e-5p, hsa-miR-3120-5p, hsa-miR-3122, hsa-miR-3124-3p, hsa-miR-3125, hsa-miR-3135a, hsa-miR-3152-5p, hsa-miR-3155a, hsa-miR-3155b, hsa-miR-3173-3p, hsa-miR-3177-5p, hsa-miR-3179, hsa-miR-3180-5p, hsa-miR-3185, hsa-miR-3187-5p, hsa-miR-3192-5p, hsa-miR-32-5p, hsa-miR-3202, hsa-miR-320a-3p, hsa-miR-320b, hsa-miR-335-5p,
hsa-miR-345-3p, hsa-miR-34a-5p, hsa-miR-34c-5p, hsa-miR-3529-5p, hsa-miR-3609, hsa-miR-3612, hsa-miR-3613-3p, hsa-miR-3620-3p, hsa-miR-3622a-3p, hsa-miR-3622b-3p, hsa-miR-363-3p, hsa-miR-3646, hsa-miR-3652, hsa-miR-3659, hsa-miR-3662, hsa-miR-3664-3p, hsa-miR-3664-5p, hsa-miR-3668, hsa-miR-367-3p, hsa-miR-3688-5p, hsa-miR-3689a-3p, hsa-miR-3689b-3p, hsa-miR-3689c, hsa-miR-3692-3p, hsa-miR-370-5p,
hsa-miR-371b-5p, hsa-miR-373-5p, hsa-miR-376a-5p, hsa-miR-377-5p, hsa-miR-379-5p, hsa-miR-383-3p, hsa-miR-3913-5p, hsa-miR-3916, hsa-miR-3922-5p, hsa-miR-3924, hsa-miR-3927-3p, hsa-miR-3929, hsa-miR-3934-3p, hsa-miR-3974, hsa-miR-412-3p, hsa-miR-423-3p, hsa-miR-423-5p, hsa-miR-424-3p, hsa-miR-4251, hsa-miR-4252, hsa-miR-4255, hsa-miR-4257, hsa-miR-4261, hsa-miR-4265, hsa-miR-4274,
hsa-miR-4279, hsa-miR-4282, hsa-miR-4283, hsa-miR-4284, hsa-miR-4293, hsa-miR-4296, hsa-miR-4300, hsa-miR-4322, hsa-miR-4330, hsa-miR-4420, hsa-miR-4430, hsa-miR-4432, hsa-miR-4433a-3p, hsa-miR-4436a, hsa-miR-4436b-5p, hsa-miR-4438, hsa-miR-4451, hsa-miR-4458, hsa-miR-4465, hsa-miR-4468, hsa-miR-4471, hsa-miR-4474-3p, hsa-miR-4478, hsa-miR-449a, hsa-miR-449b-5p,
hsa-miR-4500, hsa-miR-4509, hsa-miR-450a-1-3p, hsa-miR-452-5p, hsa-miR-4522, hsa-miR-455-3p, hsa-miR-4638-5p, hsa-miR-4640-3p, hsa-miR-4648, hsa-miR-4649-3p, hsa-miR-4650-3p, hsa-miR-4650-5p, hsa-miR-4654, hsa-miR-4658, hsa-miR-466, hsa-miR-4660, hsa-miR-4670-3p, hsa-miR-4676-3p, hsa-miR-4695-3p, hsa-miR-4695-5p, hsa-miR-4699-3p, hsa-miR-4710, hsa-miR-4722-3p, hsa-miR-4722-5p, hsa-miR-4728-5p,
hsa-miR-4732-5p, hsa-miR-4738-3p, hsa-miR-4744, hsa-miR-4747-5p, hsa-miR-4758-5p, hsa-miR-4759, hsa-miR-4762-5p, hsa-miR-4768-3p, hsa-miR-4769-5p, hsa-miR-4772-3p, hsa-miR-4774-3p, hsa-miR-4775, hsa-miR-4793-3p, hsa-miR-4796-3p, hsa-miR-4797-5p, hsa-miR-4799-5p, hsa-miR-484, hsa-miR-485-5p, hsa-miR-491-3p, hsa-miR-493-5p, hsa-miR-499a-5p, hsa-miR-5000-3p, hsa-miR-5001-3p, hsa-miR-5011-5p, hsa-miR-5047,
hsa-miR-505-3p, hsa-miR-508-5p, hsa-miR-510-5p, hsa-miR-511-3p, hsa-miR-512-5p, hsa-miR-5186, hsa-miR-5187-3p, hsa-miR-5189-5p, hsa-miR-5196-5p, hsa-miR-519d-3p, hsa-miR-520a-5p, hsa-miR-520f-5p, hsa-miR-525-5p, hsa-miR-526b-3p, hsa-miR-539-5p, hsa-miR-541-3p, hsa-miR-548a-3p, hsa-miR-548ad-3p, hsa-miR-548ah-5p, hsa-miR-548aj-5p, hsa-miR-548ar-3p, hsa-miR-548au-3p, hsa-miR-548av-5p, hsa-miR-548aw, hsa-miR-548az-3p,
hsa-miR-548c-3p, hsa-miR-548e-3p, hsa-miR-548f-3p, hsa-miR-548f-5p, hsa-miR-548g-3p, hsa-miR-548g-5p, hsa-miR-548k, hsa-miR-548x-5p, hsa-miR-549a-3p, hsa-miR-550b-2-5p, hsa-miR-551b-5p, hsa-miR-556-3p, hsa-miR-5571-5p, hsa-miR-5580-3p, hsa-miR-5582-3p, hsa-miR-5591-5p, hsa-miR-562, hsa-miR-564, hsa-miR-567, hsa-miR-5690, hsa-miR-5692a, hsa-miR-5693, hsa-miR-5697, hsa-miR-5698, hsa-miR-574-5p,
hsa-miR-581, hsa-miR-590-3p, hsa-miR-590-5p, hsa-miR-607, hsa-miR-6086, hsa-miR-6090, hsa-miR-612, hsa-miR-6134, hsa-miR-615-3p, hsa-miR-616-5p, hsa-miR-627-3p, hsa-miR-628-3p, hsa-miR-6499-3p, hsa-miR-650, hsa-miR-6502-3p, hsa-miR-6502-5p, hsa-miR-6509-3p, hsa-miR-6510-3p, hsa-miR-6511a-5p, hsa-miR-6512-3p, hsa-miR-6513-3p, hsa-miR-6513-5p, hsa-miR-6516-5p, hsa-miR-654-5p, hsa-miR-660-3p,
hsa-miR-661, hsa-miR-665, hsa-miR-6715a-3p, hsa-miR-6715b-3p, hsa-miR-6720-5p, hsa-miR-6726-5p, hsa-miR-6727-3p, hsa-miR-6727-5p, hsa-miR-6732-3p, hsa-miR-6736-3p, hsa-miR-6741-3p, hsa-miR-6747-3p, hsa-miR-6752-3p, hsa-miR-6754-3p, hsa-miR-6757-3p, hsa-miR-6757-5p, hsa-miR-6759-5p, hsa-miR-6765-3p, hsa-miR-6769a-5p, hsa-miR-6769b-5p, hsa-miR-6777-3p, hsa-miR-6778-3p, hsa-miR-6778-5p, hsa-miR-6779-5p, hsa-miR-6780a-5p,
hsa-miR-6781-3p, hsa-miR-6782-3p, hsa-miR-6783-3p, hsa-miR-6785-5p, hsa-miR-6787-3p, hsa-miR-6788-5p, hsa-miR-6790-5p, hsa-miR-6791-3p, hsa-miR-6792-5p, hsa-miR-6796-5p, hsa-miR-6798-3p, hsa-miR-6799-5p, hsa-miR-6805-5p, hsa-miR-6807-5p, hsa-miR-6808-5p, hsa-miR-6814-5p, hsa-miR-6815-3p, hsa-miR-6819-3p, hsa-miR-6827-5p, hsa-miR-6829-3p, hsa-miR-6831-5p, hsa-miR-6832-5p, hsa-miR-6836-3p, hsa-miR-6840-3p, hsa-miR-6846-5p,
hsa-miR-6847-5p, hsa-miR-6848-5p, hsa-miR-6849-3p, hsa-miR-6852-5p, hsa-miR-6859-5p, hsa-miR-6860, hsa-miR-6867-5p, hsa-miR-6875-3p, hsa-miR-6877-3p, hsa-miR-6883-5p, hsa-miR-6884-5p, hsa-miR-6885-3p, hsa-miR-6888-3p, hsa-miR-6890-3p, hsa-miR-6891-5p, hsa-miR-6893-5p, hsa-miR-708-3p, hsa-miR-7106-3p, hsa-miR-7106-5p, hsa-miR-7108-5p, hsa-miR-7151-3p, hsa-miR-7153-5p, hsa-miR-7154-3p, hsa-miR-7158-3p, hsa-miR-7160-5p,
hsa-miR-7162-3p, hsa-miR-766-3p, hsa-miR-7703, hsa-miR-7854-3p, hsa-miR-7855-5p, hsa-miR-7977, hsa-miR-8054, hsa-miR-8059, hsa-miR-8062, hsa-miR-8087, hsa-miR-887-5p, hsa-miR-888-5p, hsa-miR-889-3p, hsa-miR-891a-3p, hsa-miR-892b, hsa-miR-892c-3p, hsa-miR-892c-5p, hsa-miR-9-5p, hsa-miR-920, hsa-miR-92a-2-5p, hsa-miR-92a-3p, hsa-miR-92b-3p, hsa-miR-93-5p, hsa-miR-939-3p, hsa-miR-940,
hsa-miR-96-5p, hsa-miR-98-5p

microRNA set: endoplasmic reticulum mannose trimming (GO:1904380)
